visceral heterotaxy 6
Rattus norvegicus, Rat Genome Database disease ontology annotations

A visceral heterotaxy that is has material basis in homozygous mutation in the CCDC11 gene (CFAP53) on chromosome 18q21.

Identifier: DOID:0051020
Synonyms: HTX6; Visceral Heterotaxy 6, Autosomal
Parent terms: is a autosomal recessive disease; is a Visceroatrial Heterotaxy, Autosomal Recessive
Evidence codes: ISO sequence orthology

Genes annotated directly (1):
- Cfap53 (cilia and flagella associated protein 53): ISO from OMIM; ISO from ClinVar PMID:16199547
